# methylmalonic aciduria and homocystinuria type cblC

Organism: Mus musculus
Source: Alliance of Genome Resources disease annotations
Evidence codes: IEA electronic annotation; TAS traceable author statement

A methylmalonic acidemia that has material basis in deficiency in synthesis of both AdoCbl and MeCbl (cblC) and is characterized by decreased levels of the coenzymes adenosylcobalamin (AdoCbl) and methylcobalamin (MeCbl), which results in decreased activity of the respective enzymes methylmalonyl-CoA mutase.

Associated genes (3):
- Mmachc (methylmalonic aciduria cblC type, with homocystinuria): implicated, TAS (Mmachc<Gt(AZ0348)Wtsi>) PMID:24889031 | implicated via orthology, IEA based on MMACHC (Hsa), mmachc (Dre)
- Prdx1 (peroxiredoxin 1): implicated via orthology, IEA based on PRDX1 (Hsa)
- Thap11 (THAP domain containing 11): implicated, TAS (Thap11<em1Poche>) PMID:35013307

Identifier: DOID:0050715
Synonyms: cobalamin C deficiency; COBALAMIN C DISEASE; cobalamin-C methylmalonic acidemia and homocystinuria; MAHCC; methylmalonic acidemia and homocystinuria, cblC type; methylmalonic aciduria and homocystinuria, vitamin B12-responsive
Parent terms: is a vitamin B12 deficiency; is a digenic disease; is a Methylmalonic Aciduria and Homocystinuria
